UK Biobank GWAS v1
Organism: Homo sapiens
Source: Enrichr
Each entry lists genes mapped to variants associated with a trait.

## ICD10 melanocytic naevi D22
Genes: RAD51B, CDKN2A, BNC2, FMN1, TNFRSF10B, MALRD1, DEF8

## ICD10 multiple sclerosis G35
Genes: HLA-DRB5, TNXB, HLA-A, ANK1, MICA, C2, MICB

## ICD10 non-insulin-dependent diabetes mellitus E11
Genes: GLUD2, TMCO5A, CDC123, HLA-DQA1

## ICD10 nonrheumatic aortic valve disorders I35
Genes: SLCO4C1, LY96, FGD1, CBLN2

## ICD10 open wound of head S01
Genes: FAM9B, NEGR1, SNAI2, CDKAL1

## ICD10 other anaemias D64
Genes: EFR3A, TNXB, MICALL2, ERICH1, HLA-DQA1

## ICD10 other chronic obstructive pulmonary disease J44
Genes: IREB2, ABHD16A, SYT14, CEP170

## ICD10 other disorders of eyelid H02
Genes: CTAGE1, MEX3C, EBF1

## ICD10 other disorders of teeth/supporting structures K08
Genes: DPP10, PSD3, ZNF280C, PGM5, N4BP1

## ICD10 other disorders of urinary system N39
Genes: NUS1, ITIH5, OR10P1, TBX5

## ICD10 other non-toxic goitre E04
Genes: FOXA2, FGF7, SALL1, IGFBP5, FOXE1, QKI

## ICD10 other rheumatoid arthritis M06
Genes: TNXB, RING1, LTB, MICA, MUC21, C1orf52, HLA-DRB1

## ICD10 other soft tissue disorders not elsewhere classified M79
Genes: PRKD1, ATP1B3, ZNF215

## ICD10 other symptoms/signs involving the digestive system/abdomen R19
Genes: CASR, CEP112, MINDY2, ADAM10, CCDC180

## ICD10 polycythaemia vera D45
Genes: SCN5A, SLC17A2, CARMIL1, ACTR3C, JAK2

## ICD10 redundant prepuce/phimosis/paraphimosis N47
Genes: FAM47A, TMEM47, HLA-B, AFF2

## ICD10 senile cataract H25
Genes: SLC24A3, SYT4, GNPDA2, ANXA5, INTS4, CRABP1, ACTG1, TPCN2

## ICD10 seropositive rheumatoid arthritis M05
Genes: RING1, MUC21, HLA-DQA1, HLA-DRB1

## ICD10 unknown and unspecified causes of morbidity R69
Genes: DHRS13, TBC1D4, MIS18BP1, TAFA5

## ICD10 ventral hernia K43
Genes: TMEM26, NAA40, SLC13A4, ITGB8, BANP

## Ingrowing nail L12 NAIL INGROW
Genes: TMEM132B, GPR149, TAFA5, EYS

## Injury or trauma resulting in loss of vision 6148 3
Genes: LINGO2, PLPP3, MARK1, LYZL1

## Intake of sugar added to coffee 100370
Genes: RBFOX1, CT83, DGKB, CLTA, CNTN5

## Left-handed 1707 2
Genes: NTNG2, CRHR1, SAMTOR, LRRC37A2, TUBA3C, ARL17A, ICOS

## Left 3mm cylindrical power angle 5112 raw
Genes: ADAMTS5, ZFHX4, GPD2, CEMIP, DCDC1

## Left 3mm weak meridian angle 5103 raw
Genes: ADAMTS5, ZFHX4, GPD2, CEMIP, DCDC1

## Left logMAR final 5208 raw
Genes: CNEP1R1, PDE6G, NPAS2, ADH7, TSPAN10

## Left OCT not performed equipment failure 6072 6
Genes: WWOX, CYSLTR2, THRB, CSMD1

## Leisure/social none of the above 6160 100
Genes: CELF2, MRPL39, MINDY2, LSAMP, CLEC16A, MAD1L1, APEH

## Leisure/social other group activity 6160 5
Genes: FBXW7, BCL11B, FITM2, NMT1

## Leisure/social pub or social club 6160 2
Genes: DPP6, ZNF462, GCKR, DPYD, ADH1B, ASXL3, JMJD1C

## Length of menstrual cycle 3710
Genes: SMAD3, DOCK5, RHBDD1, FSHB, IGF2

## Light smokers 2644
Genes: HYKK, PTPRD, CADM2, ERCC6L2, EPHX2, REV1, SOX6

## Likelihood of resuming smoking 2936
Genes: LARP1, ZNF462, HVCN1, PIK3C3, C11orf58

## Loneliness/isolation 2020
Genes: SYNJ2, PHF2, NRXN1, LINC02899, TCF4, NUP160, AMZ2, OPCML

## Lymphomas C LYMPHOMA
Genes: DDX6, ATF6B, LRRC8D, HLA-B

## Macular degeneration 6148 5
Genes: ARMS2, UBE3C, HTRA1, HS2ST1

## Malignant neoplasm of respiratory system/intrathoracic organs C3 RESPIRATORY INTRATHORACIC
Genes: DLC1, MEGF10, MICAL3, CSMD1, ZNF730

## Malignant neoplasm of testis C3 TESTIS
Genes: TKTL1, DMRT1, SPRY4, CLPTM1L

## Malignant neoplasm of testis C TESTIS
Genes: TKTL1, DMRT1, SPRY4, CLPTM1L

